Organism: Homo sapiens
Source: Harmonizome dataset DrugBank Drug Targets
Set type: drug
Association: protein-drug associations by manual literature curation
Measurement: association by literature curation

Genes (1):
CHRM3

Gene set: Diphemanil Methylsulfate
The alkene resulting from the formal Wittig olefination of benzophenone and 1,1-dimethyl-4-bromopiperidinium methylsulfate. A quaternary ammonium anticholinergic, it binds muscarinic acetycholine receptors and thereby decreases secretory excretion of stomach acids, saliva and sweat, It is used topically in the treatment of hyperhidorsis (excessive sweating). (Chemical Entities of Biological Interest Ontology, CHEBI_59782)
Link: http://www.drugbank.ca/drugs/DB00729
